# regulation of mitochondrial depolarization

Organism: Canis lupus familiaris
Source: Gene Ontology annotations
Aspect: biological process
Evidence codes: IEA electronic annotation

Any process that modulates the frequency, rate or extent of the change in the membrane potential of the mitochondria from negative to positive.

Genes annotated directly (2):
- LRRK2 (leucine rich repeat kinase 2): involved in, IEA
- ABCD1 (ATP binding cassette subfamily D member 1): involved in, IEA

Further genes annotated to more specific terms (4):
- ALB (albumin)
- IFI6 (interferon alpha inducible protein 6)
- MLLT11 (MLLT11 transcription factor 7 cofactor)
- MYOC (myocilin)

Identifier: GO:0051900
Parent terms: is a regulation of membrane depolarization; is a regulation of mitochondrial membrane potential
Regulates: regulates mitochondrial depolarization
Child terms with annotated genes: positive regulation of mitochondrial depolarization (2); negative regulation of mitochondrial depolarization (2)
